# negative regulation of establishment of RNA localization to telomere

Organism: Canis lupus familiaris
Source: Gene Ontology annotations
Aspect: biological process
Evidence codes: IEA electronic annotation

Any process that stops, prevents or reduces the frequency, rate or extent of establishment of RNA localization to telomere.

Genes annotated directly (1):
- TERF1 (telomeric repeat binding factor 1): involved in, IEA

Identifier: GO:1904911
Synonyms: down regulation of establishment of RNA localisation to telomere; down regulation of establishment of RNA localization to telomere; down-regulation of establishment of RNA localisation to telomere; down-regulation of establishment of RNA localization to telomere; downregulation of establishment of RNA localisation to telomere; downregulation of establishment of RNA localization to telomere
Parent terms: is a negative regulation of biological process; is a regulation of establishment of RNA localization to telomere
Regulates: negatively regulates establishment of RNA localization to telomere
